Organism: Homo sapiens
Source: DSigDB
Evidence: kinase inhibitor profiling, Roche panel

Targets (1):
- PRKX (protein kinase cAMP-dependent X-linked catalytic subunit): Ki 3.98107 nM

Compound: Kinome_3183
